Transcription factor: BCL6 (BCL6 transcription repressor)
Species: Homo sapiens
Database: ChEA3 tissue library, colon
Content: genes co-expressed with the factor in samples of this tissue

Co-expressed genes (300):
ITGAX, HRH2, CREB5, LCP1, TLR8, ITGAM, LRRK2, ADGRG3, P2RY13, PIK3R5, ALPL, LILRB3, HCK, RASGRP4, ARRB2, THEMIS2, FPR1, NAMPTP1, FMNL1, TLR6, JAML, MOB3A, LILRB2, NCF2, NOD2,
MMP25, LILRA6, FGR, FAM157A, ADAM8, NLRC4, LILRA1, PREX1, EVI2B, NFAM1, C5AR1, NME8, LILRA5, LYN, SLC11A1, GLT1D1, APBB1IP, VNN2, SIGLEC9, CLEC7A, TLR2, AQP9, PTPRC, PTAFR, ACSL1,
PILRA, MYO1F, SPI1, CYTH4, CXCR1, CLEC4D, PLXNC1, MNDA, RGS2, SIGLEC5, ZDHHC18, CSF2RB, GCA, ADGRE3, SRGN, VSIR, NAMPT, CLEC4A, RP11-206L10.2, SIRPB1, HCLS1, ALOX5, RNF149, LAPTM5, PIK3CD,
WAS, OSCAR, TAGAP, CXCR2, LAT2, TREML2, S100A9, HK3, SSH2, PPM1M, SEMA4D, PLCB2, SEMA4A, TMEM71, CDKN2D, RASSF2, ZNF467, C19orf38, ATG16L2, PHF21A, SELL, FFAR2, DENND3, FYB1, TNFRSF1B,
LLNLF-173C4.1, GPR27, CFP, LILRA2, STAT5B, VAV1, CSF3R, RP4-576H24.2, ARHGDIB, CDC42SE1, RIPOR2, PLEKHO2, TNFRSF10C, NLRP1, CR1, RASSF5, LRRC25, PROK2, JAK3, BASP1, SIRPB2, ARHGAP30, GPSM3, RP4-669L17.8, EVI2A,
MCEMP1, DOCK2, PRAM1, SLA, FOLR3, ITGB2, CMTM2, ARHGAP9, LLNLF-173C4.2, CDH23, ADGRE5, C10orf105, FES, FUT7, DOK3, ARHGAP25, ABTB1, PARVG, CD53, BTK, RIN3, CD300LB, STX11, TLR5, CD300A,
PRKCB, MEFV, RGL4, FGD3, NCF1B, IGSF6, ICAM3, FCGR3A, MRTFA, NFE2, SLC12A6, LCP2, BIN2, IL17RA, FPR2, RP11-34P13.15, SLC25A37, RGS19, MEGF9, RARA, PSTPIP1, CLEC12A, RGS18, WIPF1, IKZF1,
DOCK8, LSP1, TREM1, LILRB1, ARHGEF6, DAPP1, AKNA, FRAT1, RP11-229P13.27, ANKRD13D, CD48, LINGO3, GAB3, SH2B2, LST1, HAL, RP11-848G14.5, XPO6, ATP6V1B2, ROPN1L, RPL7AP64, IL18RAP, MYO1G, RNF166, GPR132,
TMEM121B, AC018755.18, FCGR1BP, ITGAL, IL6R, CORO1A, RELT, SELPLG, CBFA2T3, PPP1R18, S1PR4, SLC46A2, SP110, ADCY7, IPCEF1, TLR1, STK10, CPPED1, TNFAIP2, NCF1C, STAT5A, COTL1, S100A8, SIGLEC14, KCNAB2,
HLA-E, BCL2A1, IQSEC1, P2RY8, PADI4, FGD2, RUNX3, IL10RA, SAMHD1, ARHGAP45, INPP5D, ARAP1, SNN, OPRL1, AMPD2, PRMT2IP, CLEC2B, APOBEC3A, AGER, ST8SIA4, NCKAP1L, DENND4B, NCF4, NCF1, SIPA1,
HLA-C, R3HDM4, PGS1, CLEC12B, RGS14, TBXAS1, NTNG2, AC079325.6, FCGR2B, DPEP2, PIK3AP1, STEAP4, TLE3, RASGRP2, IFI30, CD300E, SLC15A3, SMAP2, SNX20, C11orf21, ARHGEF1, CELF2, SAP25, ADGRE1, C16orf54,
ACAP1, CD37, PGLYRP1, PTPN6, IRF5, MSL3, SASH3, CX3CR1, LY86, OR52K3P, RHOG, LPAR2, RAC2, XKR8, GMFG, CD300C, GBP5, YPEL3, OLIG1, CXorf65, CEACAM4, RGL2, SOFU1, TASL, LTB4R
